# pronephric field specification

Organism: Canis lupus familiaris
Source: Gene Ontology annotations
Aspect: biological process
Evidence codes: ISS sequence or structural similarity

The process in which regions of the embryo are delineated into the area in which the pronephric kidney will develop.

Genes annotated directly (1):
- PAX8 (paired box 8): involved in, ISS

Identifier: GO:0039003
Synonyms: pronephric kidney field specification
Parent terms: is a kidney field specification; part of pronephros development
